# Cell Differentiation

Organism: Homo sapiens
Source: miEAA, TAM Function precursor

microRNAs (56):
- hsa-mir-185
- hsa-let-7b
- hsa-mir-127
- hsa-mir-15a
- hsa-mir-1-1
- hsa-mir-18a
- hsa-let-7g
- hsa-mir-125b-1
- hsa-mir-495
- hsa-mir-9-2
- hsa-mir-124-1
- hsa-mir-9-3
- hsa-mir-34c
- hsa-mir-503
- hsa-mir-155
- hsa-let-7f-1
- hsa-mir-206
- hsa-mir-218-1
- hsa-mir-210
- hsa-mir-424
- hsa-mir-143
- hsa-let-7c
- hsa-mir-182
- hsa-mir-218-2
- hsa-mir-125a
- hsa-mir-16-1
- hsa-mir-203b
- hsa-mir-302b
- hsa-mir-194-2
- hsa-let-7a-1
- hsa-mir-150
- hsa-let-7i
- hsa-mir-96
- hsa-let-7e
- hsa-mir-124-3
- hsa-mir-203a
- hsa-mir-145
- hsa-mir-16-2
- hsa-mir-126
- hsa-mir-34a
- hsa-mir-302d
- hsa-mir-124-2
- hsa-mir-1-2
- hsa-mir-302a
- hsa-mir-125b-2
- hsa-let-7d
- hsa-mir-9-1
- hsa-mir-194-1
- hsa-let-7f-2
- hsa-mir-136
- hsa-let-7a-2
- hsa-mir-183
- hsa-mir-34b
- hsa-mir-222
- hsa-let-7a-3
- hsa-mir-200c
